Organism: Homo sapiens
Source: Enrichr library CellMarker 2024
Set type: marker genes of a cell type
Resource: http://bio-bigdata.hrbmu.edu.cn/CellMarker/

Genes (10):
CST2, TLL1, S100A8, SLC22A3, HSPA6, SACK1A, UNC5C, OR8B3, S100A9, CPLX2

Set: Adenocarcinoma Stem-Like Cell Lung Human
